Compound: Sunitinib
Species: Homo sapiens
Database: DSigDB
Evidence: kinase inhibitor profiling, Kinome Scan panel

Targets (185):
- NTRK2: Kd 590.0 nM
- ABL1: Kd 140.0 nM; Kd 240.0 nM; Kd 150.0 nM; Kd 74.0 nM
- CSNK2A1 (casein kinase 2 alpha 1): Kd 900.0 nM
- STK11: Kd 38.0 nM
- INSR: Kd 500.0 nM
- MAP3K12: Kd 100.0 nM
- MAP4K4: Kd 140.0 nM
- BMP2K: Kd 5.5 nM
- AURKC: Kd 220.0 nM
- IKBKE: Kd 620.0 nM
- CILK1: Kd 470.0 nM
- HIPK1: Kd 55.0 nM
- AAK1: Kd 11.0 nM
- FLT1: Kd 1.8 nM
- MUSK (muscle associated receptor tyrosine kinase): Kd 490.0 nM
- CAMK1D: Kd 510.0 nM
- ERN1: Kd 600.0 nM
- CAMK2D: Kd 420.0 nM
- CSNK1G2: Kd 110.0 nM
- MAP4K1: Kd 16.0 nM
- LRRK2: Kd 110.0 nM; Kd 76.0 nM
- FGFR1: Kd 520.0 nM
- DCLK3: Kd 110.0 nM
- ROCK2: Kd 140.0 nM
- PRKD2: Kd 380.0 nM
- KDR: Kd 1.5 nM
- STK4 (serine/threonine kinase 4): Kd 19.0 nM
- STK3: Kd 56.0 nM
- RPS6KB1: Kd 48.0 nM
- CSNK1D: Kd 15.0 nM
- GRK7: Kd 180.0 nM
- HIPK4: Kd 160.0 nM
- MAP2K2: Kd 110.0 nM
- FYN: Kd 520.0 nM
- MAP4K5: Kd 41.0 nM
- SRPK3: Kd 59.0 nM
- MARK2: Kd 310.0 nM
- SNRK: Kd 640.0 nM
- PKN1: Kd 710.0 nM
- JAK1: Kd 49.0 nM
- IRAK1: Kd 14.0 nM
- NIM1K: Kd 850.0 nM
- CAMKK1: Kd 420.0 nM
- DCLK1: Kd 370.0 nM
- STK16: Kd 250.0 nM
- PLK4: Kd 190.0 nM
- TAOK3: Kd 210.0 nM
- SLK: Kd 56.0 nM
- DAPK1: Kd 120.0 nM
- AXL: Kd 9.0 nM
- AURKB: Kd 380.0 nM
- INSRR: Kd 430.0 nM
- ANKK1 (ankyrin repeat and kinase domain containing 1): Kd 310.0 nM
- PRP4K: Kd 390.0 nM
- BLK: Kd 65.0 nM
- CHEK2: Kd 10.0 nM
- MAP3K13: Kd 95.0 nM
- RPS6KA3: Kd 580.0 nM
- FRK: Kd 530.0 nM
- HUNK: Kd 500.0 nM
- CLK2 (CDC like kinase 2): Kd 20.0 nM
- MERTK (MER proto-oncogene, tyrosine kinase): Kd 26.0 nM
- FLT4: Kd 50.0 nM
- STK24: Kd 63.0 nM
- EGFR (epidermal growth factor receptor): Kd 860.0 nM
- PDGFRB: Kd 0.075 nM
- CAMK2G (calcium/calmodulin dependent protein kinase II gamma): Kd 690.0 nM
- MAST1: Kd 200.0 nM
- OXSR1: Kd 530.0 nM
- SRPK2: Kd 190.0 nM
- PRKD3: Kd 280.0 nM
- ITK (IL2 inducible T cell kinase): Kd 13.0 nM
- EPHB6: Kd 1000.0 nM
- TYK2: Kd 360.0 nM
- PRKAA2: Kd 89.0 nM
- RET: Kd 13.0 nM; Kd 5.8 nM; Kd 8.7 nM; Kd 19.0 nM
- SBK1: Kd 200.0 nM
- CHUK: Kd 520.0 nM
- MAP3K3: Kd 220.0 nM
- CDK7: Kd 330.0 nM
- PRKAA1: Kd 19.0 nM
- PHKG1: Kd 5.5 nM
- CSF1R: Kd 2.5 nM
- PIP4K2B: Kd 39.0 nM
- HCK: Kd 880.0 nM
- KIT: Kd 0.37 nM; Kd 0.28 nM; Kd 0.21 nM; Kd 1.3 nM
- STK25: Kd 290.0 nM
- RIOK2: Kd 49.0 nM
- MINK1: Kd 29.0 nM
- GRK1: Kd 290.0 nM
- NUAK2: Kd 150.0 nM
- SRPK1: Kd 250.0 nM
- ALK: Kd 170.0 nM
- CAMK4 (calcium/calmodulin dependent protein kinase IV): Kd 890.0 nM
- HIPK2: Kd 31.0 nM
- NTRK1: Kd 100.0 nM
- TNIK: Kd 25.0 nM
- TAOK1 (TAO kinase 1): Kd 890.0 nM
- CSNK1E: Kd 13.0 nM
- STK39 (serine/threonine kinase 39): Kd 140.0 nM
- CAMK1G: Kd 440.0 nM
- LYN: Kd 270.0 nM
- STK26: Kd 340.0 nM
- PTK2B: Kd 82.0 nM
- DAPK3: Kd 22.0 nM
- CDK14: Kd 270.0 nM
- EPHB1: Kd 480.0 nM
- MAP4K3: Kd 180.0 nM
- MAP2K1: Kd 130.0 nM
- PAK3: Kd 16.0 nM
- MELK: Kd 350.0 nM
- EIF2AK2: Kd 670.0 nM
- CAMK2A: Kd 80.0 nM
- CAMK1 (calcium/calmodulin dependent protein kinase I): Kd 970.0 nM
- CLK4: Kd 29.0 nM
- PAK5: Kd 640.0 nM
- SGK3: Kd 220.0 nM
- CSNK1A1L (casein kinase 1 alpha 1 like): Kd 550.0 nM
- FGFR3: Kd 290.0 nM
- RPS6KA5: Kd 28.0 nM
- PTK2: Kd 440.0 nM
- MAP2K5: Kd 46.0 nM
- FGFR2: Kd 570.0 nM
- EIF2AK4: Kd 180.0 nM
- RPS6KA2: Kd 17.0 nM
- ULK3: Kd 42.0 nM
- PHKG2: Kd 5.9 nM
- MAP3K19: Kd 17.0 nM
- TLK2: Kd 330.0 nM
- SIK2: Kd 580.0 nM
- EPHA6: Kd 960.0 nM
- GAK: Kd 20.0 nM
- GRK4: Kd 140.0 nM
- RIPK1 (receptor interacting serine/threonine kinase 1): Kd 370.0 nM
- STK17B: Kd 110.0 nM
- HIPK3: Kd 41.0 nM
- DYRK1A: Kd 200.0 nM
- CHEK1: Kd 300.0 nM
- STK33: Kd 17.0 nM
- CSNK1G3: Kd 240.0 nM
- CLK1: Kd 22.0 nM
- MYLK: Kd 280.0 nM
- LATS2: Kd 460.0 nM
- TBK1: Kd 120.0 nM
- BMPR2: Kd 570.0 nM
- STK17A: Kd 1.0 nM
- ULK2: Kd 13.0 nM
- TLK1: Kd 740.0 nM
- MAP3K2: Kd 57.0 nM
- ULK1: Kd 23.0 nM
- NUAK1: Kd 48.0 nM
- JAK2: Kd 410.0 nM
- RPS6KA4: Kd 96.0 nM
- CDK16: Kd 150.0 nM
- STK10: Kd 19.0 nM
- DAPK2: Kd 150.0 nM
- MAP2K4: Kd 700.0 nM
- ROCK1: Kd 460.0 nM
- STK38L: Kd 970.0 nM
- FES: Kd 960.0 nM
- RIOK1: Kd 35.0 nM
- MAP3K7: Kd 93.0 nM
- YES1: Kd 120.0 nM
- FGR: Kd 270.0 nM
- TYRO3: Kd 49.0 nM
- MYLK4: Kd 15.0 nM
- STK38: Kd 410.0 nM
- CSNK2A2: Kd 160.0 nM
- IRAK3: Kd 940.0 nM
- PDGFRA: Kd 0.79 nM
- ABL2: Kd 1000.0 nM
- CSNK1A1: Kd 99.0 nM
- TNK1: Kd 680.0 nM
- LATS1: Kd 630.0 nM
- DYRK2: Kd 680.0 nM
- MYLK2: Kd 49.0 nM
- RPS6KA1: Kd 140.0 nM
- CSNK1G1: Kd 930.0 nM
- MARK3: Kd 410.0 nM
- LCK: Kd 230.0 nM
- IRAK4: Kd 66.0 nM
- PRKD1: Kd 310.0 nM
- TTK: Kd 63.0 nM
- MAP4K2: Kd 33.0 nM
- FLT3: Kd 0.22 nM; Kd 0.99 nM; Kd 11.0 nM; Kd 2.4 nM
